Phenotype: Small cervical vertebral bodies
Species: Homo sapiens
Database: Human Phenotype Ontology gene annotations
Description: Reduced size of cervical vertebrae.
Identifier: HP:0004629
Synonyms: Small cervical vertebrae
Parent terms: is a Hypoplastic vertebral bodies

Genes with this phenotype in their diseases (3):
- KIAA0586 (KIAA0586): Joubert syndrome with Jeune asphyxiating thoracic dystrophy (ORPHA:397715, occasional)
- CSPP1 (centrosome and spindle pole associated protein 1): Joubert syndrome with Jeune asphyxiating thoracic dystrophy (ORPHA:397715, occasional)
- ACVR1 (activin A receptor type 1): fibrodysplasia ossificans progressiva (OMIM:135100)
